# 1-phosphatidylinositol-3-phosphate 4-kinase activity

Organism: Candida albicans SC5314
Source: Gene Ontology annotations
Aspect: molecular function
Evidence codes: IEA electronic annotation

Catalysis of the reaction: a 1-phosphatidyl-1D-myo-inositol 3-phosphate + ATP = a 1-phosphatidyl-1D-myo-inositol 3,4-bisphosphate + ADP + H+.

Genes annotated directly (1):
- MSS4 (1-phosphatidylinositol-4-phosphate 5-kinase): enables, IEA

Identifier: GO:0052811
Synonyms: phosphatidylinositol 3-phosphate 4-kinase activity
Parent terms: is a phosphatidylinositol kinase activity
